acyl-CoA desaturase activity
Canis lupus familiaris, Gene Ontology annotations

Catalysis of the reaction: acyl-CoA + reduced acceptor + O2 = desaturated-acyl-CoA + acceptor + 2 H2O.

Identifier: GO:0016215
Parent terms: is a oxidoreductase activity, acting on paired donors, with oxidation of a pair of donors resulting in the reduction of molecular oxygen to two molecules of water
Child terms with annotated genes: stearoyl-CoA 9-desaturase activity (3); acyl-CoA 6-desaturase activity (1); palmitoyl-CoA 9-desaturase activity (1); acyl-CoA (8-3)-desaturase activity (1)
Aspect: molecular function
Evidence codes: IEA electronic annotation

Genes annotated directly (2):
- FADS2 (fatty acid desaturase 2): enables, IEA
- SCD5 (stearoyl-CoA desaturase 5): enables, IEA

Further genes annotated to more specific terms (2):
- FADS1 (fatty acid desaturase 1)
- SCD (stearoyl-CoA desaturase)
